# cellular_component

Organism: Homo sapiens
Source: Harmonizome dataset LOCATE Curated Protein Localization Annotations
Set type: cellular component
Association: protein-cellular component associations from low-throughput or high-throughput protein localization assays
Measurement: association by data aggregation

The part of a cell or its extracellular environment in which a gene product is located. A gene product may be located in one or more parts of a cell and its location may be as specific as a particular macromolecular complex, that is, a stable, persistent association of macromolecules that function together. (Gene Ontology, GO_0005575)

Genes (2169):
A1BG, A1CF, A2M, A4GALT, A4GNT, AAAS, AADAC, AADAT, AAGAB, AAK1, AARS1, AASDHPPT, AASS, AATF, ABAT, ABCA1, ABCA12, ABCA13, ABCA2, ABCA5, ABCA7, ABCB1, ABCB10, ABCB11, ABCB4,
ABCB5, ABCB6, ABCB7, ABCB8, ABCB9, ABCC1, ABCC10, ABCC2, ABCC3, ABCC4, ABCC5, ABCC6, ABCC8, ABCC9, ABCD1, ABCD2, ABCD3, ABCD4, ABCE1, ABCF2, ABCG1, ABCG2, ABCG5, ABCG8, ABHD10,
ABHD11, ABHD14A, ABHD14B, ABI2, ABI3, ABL1, ABL2, ABLIM1, ABLIM2, ABLIM3, ABO, ABR, ABRA, ABT1, ABTB1, ACAA1, ACAA2, ACACA, ACACB, ACAD11, ACAD8, ACAD9, ACADM, ACADS, ACADSB,
ACADVL, ACAN, ACAT2, ACBD5, ACD, ACE, ACE2, ACER1, ACER2, ACER3, ACHE, ACIN1, ACKR1, ACKR2, ACLY, ACO1, ACO2, ACOT1, ACOT11, ACOT12, ACOT2, ACOT4, ACOT7, ACOT8, ACOT9,
ACOX1, ACOX2, ACOX3, ACP1, ACP2, ACP5, ACRV1, ACSBG1, ACSL1, ACSL3, ACSL4, ACSL5, ACSL6, ACSM1, ACSM2B, ACSM3, ACSM5, ACSS1, ACSS2, ACTA1, ACTA2, ACTB, ACTC1, ACTG1, ACTG2,
ACTL6A, ACTL6B, ACTL7B, ACTL9, ACTN1, ACTN2, ACTN4, ACTR10, ACTR1A, ACTR1B, ACTR2, ACTR3B, ACTR6, ACTRT2, ACVR1B, ACVR2A, ACVR2B, ACVRL1, ACY1, ACYP1, ACYP2, ADAM10, ADAM11, ADAM12, ADAM15,
ADAM17, ADAM18, ADAM19, ADAM2, ADAM21, ADAM22, ADAM28, ADAM29, ADAM33, ADAM7, ADAM8, ADAM9, ADAMDEC1, ADAMTS1, ADAMTS10, ADAMTS12, ADAMTS13, ADAMTS14, ADAMTS15, ADAMTS16, ADAMTS17, ADAMTS18, ADAMTS19, ADAMTS2, ADAMTS20,
ADAMTS3, ADAMTS4, ADAMTS5, ADAMTS6, ADAMTS7, ADAMTS8, ADAMTS9, ADAMTSL1, ADAMTSL3, ADAMTSL5, ADAP1, ADAP2, ADAR, ADARB1, ADARB2, ADCY1, ADCY2, ADCY3, ADCY4, ADCY5, ADCY6, ADCY7, ADCY8, ADCY9, ADCYAP1,
ADCYAP1R1, ADD1, ADD2, ADD3, ADGRA2, ADGRA3, ADGRB1, ADGRB2, ADGRB3, ADGRE1, ADGRE2, ADGRE3, ADGRE5, ADGRF5, ADGRG1, ADGRG2, ADGRL1, ADGRL2, ADGRL3, ADGRL4, ADH1A, ADH1B, ADH1C, ADH4, ADH5,
ADH6, ADH7, ADI1, ADIG, ADIPOQ, ADIPOR1, ADIPOR2, ADK, ADM2, ADNP, ADNP2, ADORA1, ADORA2A, ADORA2B, ADORA3, ADPGK, ADPRH, ADPRS, ADRA1B, ADRA1D, ADRA2B, ADRA2C, ADRB1, ADRB2, ADRB3,
ADRM1, ADSL, ADSS1, ADSS2, AEBP1, AEBP2, AFAP1, AFF1, AFF2, AFF3, AFF4, AFG3L1P, AFG3L2, AFM, AFMID, AFP, AFTPH, AGA, AGAP1, AGAP2, AGAP3, AGBL2, AGBL3, AGBL5, AGER,
AGFG1, AGGF1, AGK, AGL, AGMAT, AGO1, AGO2, AGO3, AGO4, AGPAT3, AGPAT4-IT1, AGPAT5, AGPS, AGR3, AGRN, AGT, AGTPBP1, AGTR1, AGTR2, AHCTF1, AHCYL1, AHDC1, AHI1, AHNAK, AHNAK2,
AHR, AHRR, AHSA1, AICDA, AIF1, AIF1L, AIFM1, AIFM2, AIFM3, AIM2, AIMP1, AIMP2, AIP, AIPL1, AIRE, AJAP1, AJUBA, AK1, AK2, AK3, AK4, AK5, AKAP1, AKAP10, AKAP11,
AKAP12, AKAP13, AKAP14, AKAP17A, AKAP3, AKAP5, AKAP6, AKAP7, AKAP8, AKAP8L, AKAP9, AKIP1, AKNA, AKR1A1, AKR1B1, AKR1C1, AKR1C3, AKR1C4, AKR1D1, AKR1E2, AKR7A2, AKR7A3, AKT1, AKT1S1, AKT2,
AKT3, AKTIP, ALAD, ALAS1, ALAS2, ALB, ALCAM, ALDH18A1, ALDH1A1, ALDH1A2, ALDH1A3, ALDH1B1, ALDH1L1, ALDH2, ALDH3A1, ALDH3A2, ALDH4A1, ALDH5A1, ALDH6A1, ALDH9A1, ALDOA, ALDOB, ALG1, ALG10, ALG10B,
ALG12, ALG2, ALG5, ALG6, ALG8, ALG9, ALK, ALKBH1, ALKBH2, ALKBH3, ALMS1, ALOX12, ALOX12B, ALOX15, ALOX15B, ALOX5, ALOX5AP, ALPI, ALPK3, ALPL, ALS2, ALS2CL, ALX1, ALX3, ALX4,
ALYREF, AMACR, AMBN, AMD1, AMELX, AMELY, AMFR, AMH, AMHR2, AMIGO2, AMOT, AMOTL1, AMPD1, AMPD3, AMT, AMY1A, AMY2A, AMY2B, ANAPC11, ANAPC4, ANG, ANGPT2, ANGPTL1, ANGPTL2, ANGPTL3,
ANGPTL4, ANGPTL6, ANK1, ANK2, ANK3, ANKFY1, ANKH, ANKHD1, ANKLE1, ANKMY1, ANKRA2, ANKRD1, ANKRD11, ANKRD12, ANKRD13C, ANKRD17, ANKRD2, ANKRD20A3P, ANKRD23, ANKRD27, ANKRD37, ANKS1A, ANKS1B, ANKS3, ANLN,
ANO5, ANP32A, ANP32B, ANP32CP, ANP32E, ANPEP, ANTXR1, ANTXR2, ANXA1, ANXA10, ANXA11, ANXA13, ANXA2, ANXA3, ANXA4, ANXA5, ANXA6, ANXA7, ANXA8, ANXA9, AOAH, AOC1, AOPEP, AOX1, AP1AR,
AP1B1, AP1G1, AP1G2, AP1M1, AP1M2, AP1S1, AP1S2, AP1S3, AP2A1, AP2A2, AP2B1, AP2M1, AP2S1, AP3B1, AP3B2, AP3D1, AP3M2, AP3S1, AP3S2, AP4B1, AP4E1, AP4M1, AP4S1, APAF1, APBA2,
APBA3, APBB1, APBB1IP, APBB2, APBB3, APC, APC2, APEH, APEX1, APEX2, APH1A, APH1B, API5, APIP, APLF, APLNR, APLP1, APLP2, APOA1, APOA4, APOA5, APOBEC1, APOBEC3A, APOBEC3G, APOC1,
APOC2, APOC3, APOC4, APOD, APOE, APOH, APOL1, APOL2, APOL3, APOL4, APOL5, APOL6, APOLD1, APOM, APP, APPBP2, APPL1, APPL2, APRT, APTX, AQP1, AQP10, AQP2, AQP3, AQP4,
AQP5, AQP6, AQP7P2, AQP8, AQP9, AR, ARAF, ARAP1, ARAP3, ARC, ARCN1, AREG, ARF1, ARF4, ARF5, ARF6, ARFGAP1, ARFGAP3, ARFGEF1, ARFGEF2, ARFIP1, ARFIP2, ARFRP1, ARG1, ARG2,
ARGFX, ARHGAP10, ARHGAP12, ARHGAP17, ARHGAP24, ARHGAP26, ARHGAP32, ARHGAP33, ARHGAP35, ARHGAP36, ARHGAP39, ARHGAP4, ARHGAP5, ARHGAP8, ARHGDIB, ARHGDIG, ARHGEF1, ARHGEF10L, ARHGEF11, ARHGEF12, ARHGEF2, ARHGEF3, ARHGEF4, ARHGEF6, ARHGEF7,
ARHGEF9, ARID1A, ARID1B, ARID2, ARID3A, ARID3B, ARID4A, ARID4B, ARID5A, ARID5B, ARIH1, ARIH2, ARL1, ARL13B, ARL2, ARL2BP, ARL3, ARL4A, ARL4C, ARL5A, ARL6, ARL6IP1, ARL6IP4, ARL6IP5, ARL8B,
ARMC2, ARMCX2, ARMCX5-GPRASP2, ARNT, ARNT2, ARPC1A, ARPC1B, ARPC2, ARPC3, ARPC4, ARPC5, ARPP19, ARPP21, ARR3, ARRB1, ARRB2, ARSA, ARSB, ARSD, ARSF, ARSG, ARSL, ART1, ART3, ART4,
ART5, ARTN, ARVCF, ARX, AS3MT, ASAH1, ASAH2, ASAP1, ASAP2, ASB1, ASB2, ASB6, ASB8, ASCC1, ASCC2, ASCC3, ASCL1, ASCL2, ASCL3, ASF1A, ASF1B, ASGR1, ASGR2, ASH1L, ASH2L,
ASIC2, ASIC3, ASNS, ASPA, ASPH, ASPM, ASPN, ASPSCR1, ASRGL1, ASS1, ASTN1, ASXL1, ASZ1, ATAD3A, ATAD3B, ATAD3C, ATE1, ATF1, ATF2, ATF3, ATF4, ATF5, ATF6, ATF6B, ATF7,
ATF7IP, ATG10, ATG12, ATG16L1, ATG3, ATG4A, ATG4B, ATG4D, ATG5, ATG7, ATG9A, ATL1, ATM, ATMIN, ATN1, ATOH1, ATP10A, ATP10B, ATP10D, ATP11B, ATP12A, ATP13A4, ATP1A1, ATP1A2, ATP1A3,
ATP1A4, ATP1B1, ATP1B2, ATP1B3, ATP2A1, ATP2A2, ATP2A3, ATP2B1, ATP2B2, ATP2B3, ATP2B4, ATP2C1, ATP4A, ATP4B, ATP5F1A, ATP5F1B, ATP5F1C, ATP5F1D, ATP5IF1, ATP5MC1, ATP5MC2, ATP5MC3, ATP5ME, ATP5MF, ATP5MG,
ATP5MJ, ATP5PB, ATP5PF, ATP5PO, ATP6AP1, ATP6AP2, ATP6V0A1, ATP6V0A4, ATP6V0C, ATP6V0E1, ATP6V1A, ATP6V1B2, ATP6V1E1, ATP6V1G1, ATP6V1G2, ATP6V1G3, ATP7A, ATP7B, ATP8B2, ATPAF1, ATPAF2, ATR, ATRAID, ATRIP, ATRN,
ATRNL1, ATRX, ATXN1, ATXN10, ATXN2, ATXN2L, ATXN3, ATXN7, AUH, AUP1, AURKA, AURKB, AURKC, AVEN, AVP, AVPR1A, AVPR1B, AVPR2, AWAT1, AXIN1, AXIN2, AXL, AZGP1, AZI2, AZU1,
B2M, B3GALNT1, B3GALNT2, B3GALT1, B3GALT2, B3GALT4, B3GALT6, B3GAT2, B3GAT3, B3GLCT, B3GNT1, B3GNT2, B3GNT3, B3GNT4, B3GNT5, B3GNT7, B4GALNT1, B4GALNT2, B4GALNT3, B4GALNT4, B4GALT1, B4GALT2, B4GALT3, B4GALT4, B4GALT5,
B4GALT6, B4GALT7, BAALC, BAAT, BABAM1, BABAM2, BACC1, BACE1, BACE2, BACH1, BACH2, BAD, BAG1, BAG2, BAG3, BAG4, BAG6, BAHCC1, BAIAP2, BAIAP3, BAMBI, BANF1, BANF2, BANP, BAP1,
BARD1, BARHL1, BARHL2, BARX1, BARX2, BASP1, BATF, BAX, BAZ1A, BAZ1B, BAZ2A, BAZ2B, BBC3, BBOX1, BBS1, BBS2, BBS4, BBS5, BBX, BCAM, BCAN, BCAP29, BCAP31, BCAR1, BCAS1,
BCAS2, BCAS3, BCAS4, BCAT1, BCAT2, BCCIP, BCHE, BCKDHA, BCKDHB, BCKDK, BCL11A, BCL11B, BCL2, BCL2A1, BCL2L1, BCL2L10, BCL2L11, BCL2L13, BCL2L14, BCL2L15, BCL2L2, BCL3, BCL6, BCL6B, BCL7A,
BCL7C, BCL9, BCLAF1, BCO2, BCOR, BCR, BCS1L, BDH2, BDKRB1, BDKRB2, BDNF, BDP1, BECN1, BEGAIN, BEST1, BET1, BET1L, BEX4, BFAR, BFSP1, BFSP2, BGLAP, BGN, BHLHA15, BHLHE22,
BHLHE23, BHLHE40, BHLHE41, BHMT, BHMT2, BICD1, BICD2, BID, BIK, BIN1, BIN2, BIN3, BIRC2, BIRC3, BIRC5, BIRC6, BIRC7, BIRC8, BKGD, BLK, BLM, BLMH, BLNK, BLOC1S3, BLOC1S4,
BLOC1S5, BLOC1S6, BLVRA, BLVRB, BLZF1, BMAL1, BMAL2, BMF, BMI1, BMP1, BMP2, BMP2K, BMP3, BMP4, BMP5, BMP6, BMP7, BMP8A, BMP8B, BMPER, BMPR1A, BMPR1B, BMPR2, BMS1, BMS1P9,
BMX, BNC1, BNC2, BNIP2, BNIP3, BNIP3L, BNIPL, BOK, BOLL, BOP1, BPIFB4, BPTF, BPY2B, BRAF, BRAP, BRCA1, BRCA2, BRCC3, BRD1, BRD2, BRD3, BRD4, BRD7, BRD8, BRDT,
BRF1, BRF2, BRI3, BRINP1, BRIX1, BRMS1, BRMS1L, BRPF1, BRPF3, BRS3, BRSK1, BRSK2, BRWD1, BSCL2, BSG, BSN, BSND, BSPRY, BST1, BST2, BTAF1, BTBD1, BTBD10, BTBD19, BTBD2,
BTBD7, BTC, BTD, BTF3, BTG2, BTG3, BTK, BTLA, BTRC, BUB1, BUB1B, BUB3, BUD31, BYSL, BZW1, BZW2, C16orf54, C19orf47, C19orf53, C1D, C1GALT1, C1GALT1C1, C1orf116, C1orf35, C1QA,
C1QB, C1QBP, C1QTNF1, C1QTNF3, C1QTNF6, C1QTNF7, C1QTNF8, C1QTNF9B, C1R, C1S, C2, C2CD4A, C2CD4B, C3, C3AR1, C4B, C5, C6, C6orf62, C7, C8B, C9, CA1, CA10, CA11,
CA12, CA13, CA14, CA2, CA3, CA5A, CA5B, CA6, CA7, CA8, CA9, CAB39, CABIN1, CABLES1, CABP1, CABP2, CABP4, CABYR, CACNA1B, CACNA1C, CACNA1E, CACNA1F, CACNA1H, CACNA1I, CACNA2D1,
CACNA2D2, CACNA2D3, CACNA2D4, CACNB1, CACNB2, CACNB3, CACNB4, CACNG1, CACNG2, CACNG3, CACNG4, CACNG5, CACNG6, CACNG7, CACNG8, CACYBP, CADM2, CADM3, CADPS, CADPS2, CAGE1, CALB1, CALB2, CALCA, CALCOCO1,
CALCOCO2, CALCR, CALD1, CALM1, CALML3, CALML6, CALR, CALR3, CALU, CALY, CAMK1, CAMK1D, CAMK1G, CAMK2A, CAMK2B, CAMK2D, CAMK2G, CAMK4, CAMKK1, CAMKK2, CAMKV, CAMLG, CAMP, CAMTA1, CAND1,
CANX, CAP1, CAPG, CAPN1, CAPN10, CAPN11, CAPN13, CAPN15, CAPN2, CAPN3, CAPN5, CAPN7, CAPN9, CAPRIN1, CAPRIN2, CAPS, CAPSL, CAPZA1, CAPZA2, CAPZA3, CAPZB, CARD10, CARD11, CARD14, CARD19,
CARD6, CARD8, CARD9, CARF, CARHSP1, CARM1, CARS1, CARTPT, CASC3, CASK, CASKIN1, CASP1, CASP10, CASP14, CASP2, CASP3, CASP4, CASP6, CASP7, CASP8, CASP8AP2, CASP9, CASQ1, CASR, CAST,
CASZ1, CAT, CATSPER3, CAV1, CAV2, CAV3, CBFA2T2, CBFA2T3, CBFB, CBL, CBLB, CBLC, CBR1, CBS, CBX1, CBX2, CBX3, CBX4, CBX5, CBX6, CBX7, CBX8, CBY1, CC2D1A, CCAR1,
CCAR2, CCDC110, CCDC17, CCDC18, CCDC184, CCDC3, CCDC39, CCDC59, CCDC6, CCDC70, CCDC8, CCDC80, CCDC86, CCDC88A, CCDC9, CCDC90B, CCDC91, CCHCR1, CCIN, CCK, CCKAR, CCKBR, CCL1, CCL11, CCL13,
CCL2, CCL20, CCL21, CCL23, CCL24, CCL25, CCL26, CCL27, CCL28, CCL5, CCM2, CCN1, CCN2, CCNA1, CCNA2, CCNB1, CCNB1IP1, CCNB2, CCNB3, CCNC, CCND1, CCND2, CCND3, CCNDBP1, CCNE1,
CCNE2, CCNF, CCNG1, CCNG2, CCNH, CCNK, CCNL1, CCNL2, CCNO, CCNT1, CCNT2, CCNY, CCR1, CCR10, CCR3, CCR4, CCR5, CCR6, CCR7, CCR8, CCR9, CCS, CCT2, CCT3, CCT4,
CCT5, CCT6A, CCT6B, CCT7, CCT8, CD14, CD151, CD160, CD163, CD163L1, CD180, CD19, CD1A, CD1B, CD1C, CD1E, CD2, CD200, CD200R1, CD207, CD209, CD22, CD226, CD24, CD247,
CD24P4, CD27, CD274, CD276, CD28, CD2AP, CD2BP2, CD300A, CD300E, CD302, CD320, CD34, CD36, CD37, CD38, CD3E, CD3G, CD4, CD40, CD44, CD46, CD47, CD48, CD5, CD52,
CD53, CD58, CD59, CD5L, CD6, CD63, CD68, CD69, CD7, CD70, CD72, CD74, CD79A, CD79B, CD80, CD81, CD82, CD83, CD84, CD86, CD8A, CD8B, CD9, CD93, CD96,
CD99L2, CDA, CDAN1, CDC123, CDC14A, CDC14B, CDC14C, CDC16, CDC20, CDC23, CDC25A, CDC25B, CDC25C, CDC27, CDC34, CDC37, CDC37L1, CDC40, CDC42, CDC42BPB, CDC42BPG, CDC42EP1, CDC42EP2, CDC42EP3, CDC42SE1,
CDC42SE2, CDC45, CDC5L, CDC6, CDC7, CDC73, CDCA3, CDCA4, CDCA7, CDCA7L, CDCA8, CDCP1, CDH1, CDH10, CDH12, CDH13, CDH15, CDH16, CDH17, CDH18, CDH19, CDH2, CDH20, CDH22, CDH23,
CDH24, CDH26, CDH3, CDH4, CDH5, CDH6, CDH7, CDH8, CDH9, CDHR1, CDHR2, CDHR5, CDIPT, CDK1, CDK11A, CDK11B, CDK12, CDK13, CDK14, CDK16, CDK19, CDK2, CDK20, CDK2AP1, CDK3,
CDK4, CDK5, CDK5RAP2, CDK6, CDK7, CDK8, CDK9, CDKL1, CDKL2, CDKL3, CDKN1A, CDKN1B, CDKN1C, CDKN2A, CDKN2AIP, CDKN2B, CDKN2C, CDKN2D, CDKN3, CDON, CDR1, CDR2, CDS1, CDS2, CDSN,
CDX1, CDX2, CDX4, CDY1, CDY2B, CDYL, CEACAM1, CEACAM4, CEACAM6, CEBPA, CEBPB, CEBPD, CEBPE, CEBPG, CEBPZ, CECR2, CEL, CELA2B, CELA3A, CELA3B, CELF1, CELF2, CELF3, CELF4, CELF5,
CELSR1, CELSR2, CELSR3, CEMIP, CEND1, CENPA, CENPB, CENPBD1P, CENPC, CENPE, CENPF, CENPH, CENPK, CENPM, CENPU, CENPV, CEP131, CEP152, CEP192, CEP250, CEP350, CEP57, CEP70, CEP89, CEP97,
CER1, CERK, CERKL, CERS1, CERS4, CERS5, CERS6, CERT1, CES1, CES2, CETN1, CETN2, CETN3, CETP, CFAP184, CFAP263, CFAP410, CFAP43, CFAP46, CFAP52, CFB, CFC1, CFD, CFH, CFHR5,
CFI, CFL1, CFL2, CFP, CFTR, CGB3, CGB7, CGGBP1, CH25H, CHAD, CHAF1A, CHAF1B, CHAMP1, CHAT, CHCHD1, CHD1, CHD1L, CHD3, CHD4, CHD6, CHD7, CHD8, CHEK2, CHERP, CHFR,
CHGA, CHI3L1, CHI3L2, CHIA, CHIC2, CHIT1, CHKA, CHKB, CHL1, CHM, CHML, CHMP2A, CHMP2B, CHMP3, CHMP4A, CHMP4B, CHN1, CHN2, CHODL, CHP1, CHPF, CHRAC1, CHRM1, CHRM2, CHRM3,
CHRM4, CHRM5, CHRNA1, CHRNA2, CHRNA3, CHRNA4, CHRNA5, CHRNA6, CHRNA7, CHRNB1, CHRNB2, CHRNB3, CHRNB4, CHRNE, CHRNG, CHST12, CHST14, CHST2, CHST3, CHST4, CHST7, CHST9, CHTF18, CHTF8, CHUK,
CHURC1, CIAO1, CIAPIN1, CIB2, CIDEB, CIDEC, CIITA, CILP, CIRBP, CIRSR, CISD2, CIT, CITED1, CITED2, CITED4, CIZ1, CKAP5, CKB, CKM, CKMT1A, CLASP1, CLASP2, CLC, CLCA1, CLCA2,
CLCC1, CLCF1, CLCN1, CLCN3, CLCN4, CLCN5, CLCN6, CLCN7, CLCNKB, CLDN1, CLDN10, CLDN11, CLDN12, CLDN14, CLDN15, CLDN16, CLDN17, CLDN18, CLDN2, CLDN3, CLDN4, CLDN5, CLDN6, CLDN7, CLDN8,
CLDN9, CLEC11A, CLEC12A, CLEC18C, CLEC1A, CLEC1B, CLEC2B, CLEC3B, CLEC4A, CLEC4D, CLEC4E, CLEC4F, CLEC4G, CLEC5A, CLEC6A, CLGN, CLIC2, CLIC3, CLIC4, CLIC5, CLINT1, CLIP1, CLIP2, CLK1, CLK2,
CLK3, CLK3P1, CLK4, CLMN, CLMP, CLN3, CLN6, CLN8, CLOCK, CLPP, CLPSL1, CLPX, CLSPN, CLSTN1, CLSTN2, CLSTN3, CLTA, CLTB, CLTC, CLU, CLUH, CLUL1, CMA1, CMAS, CMSS1,
CMTM2, CMTM6, CMTM8, CNBP, CNDP1, CNDP2, CNGA1, CNGA2, CNGA4, CNGB1, CNGB3, CNIH4, CNKSR1, CNKSR2, CNN2, CNN3, CNNM1, CNNM2, CNNM3, CNNM4, CNOT1, CNOT2, CNOT3, CNOT4, CNOT6,
CNOT7, CNOT8, CNP, CNR1, CNR2, CNST, CNTFR, CNTN1, CNTN2, CNTN4, CNTNAP1, CNTNAP2, CNTNAP3, CNTRL, COA4, COA6, COCH, COG1, COG4, COG5, COG6, COG7, COIL, COL10A1, COL11A1,
COL11A2, COL12A1, COL13A1, COL14A1, COL15A1, COL16A1, COL17A1, COL18A1, COL19A1, COL1A2, COL21A1, COL24A1, COL25A1, COL26A1, COL27A1, COL2A1, COL3A1, COL4A1, COL4A2, COL4A3, COL4A4, COL4A5, COL4A6, COL5A1, COL5A2,
COL5A3, COL6A1, COL6A2, COL6A3, COL6A6, COL8A1, COL8A2, COL9A1, COL9A2, COL9A3, COLEC10, COLEC12, COLQ, COMMD1, COMMD4, COMMD7, COMP, COMT, COPA, COPB1, COPB2, COPE, COPG1, COPG2, COPS2,
COPS3, COPS5, COPS6, COPS7A, COPS7B, COPS8, COPZ2, COQ2, COQ4, COQ5, COQ6, COQ7, COQ8A, CORIN, CORO1A, CORO1C, CORO2A, CORO2B, CORO7, CORT, COX10, COX11, COX15, COX16, COX18,
COX4I1, COX4I2, COX5A, COX6A2, COX6B1P3, COX6C, COX7A2, COX7A2L, COX7B, COX7B2, COX7C, COX8C, COXFA4L3, CP, CPA3, CPAP, CPB1, CPB2, CPD, CPE, CPEB1, CPEB2, CPED1, CPM, CPN1,
CPN2, CPNE1, CPNE3, CPNE4, CPNE5, CPNE6, CPO, CPSF1, CPSF2, CPSF3, CPSF4, CPT1B, CPT1C, CPT2, CPVL, CPZ, CR1, CR2, CRABP1, CRABP2, CRAT, CRB2, CRCP, CREB1, CREB3,
CREB3L1, CREB3L2, CREB3L3, CREB5, CREBBP, CREBL2, CREBZF, CREG1, CRELD1, CRELD2, CREM, CRH, CRHBP, CRHR1, CRHR2, CRIM1, CRIP1, CRIP2, CRIP3, CRIPT, CRISP1, CRISPLD1, CRISPLD2, CRK, CRKL,
CRLF2, CRMP1, CRNKL1, CROT, CRP, CRTAC1, CRTAP, CRTC1, CRTC2, CRX, CRY1, CRY2, CRYAA, CRYAB, CRYBA1, CRYBA4, CRYBB1, CRYBG1, CRYGC, CRYGD, CRYM, CS, CSDC2, CSDE1, CSE1L,
CSF1, CSF1R, CSF2RA, CSF2RB, CSF3, CSF3R, CSH1, CSH2, CSHL1, CSK, CSN1S1, CSN2, CSN3, CSNK1A1, CSNK1A1L, CSNK1D, CSNK1E, CSNK1G2, CSNK1G3, CSNK2A1, CSNK2A2, CSNK2B, CSPG4, CSRNP1, CSRP1,
CSRP2, CSRP3, CST1, CST11, CST3, CST5, CST6, CST7, CST8, CSTA, CSTB, CSTF1, CSTF2, CSTF2T, CSTF3, CSTPP1, CTAG1B, CTAG2, CTBP1, CTBP2, CTBS, CTCF, CTCFL, CTDP1, CTDSP2,
CTDSPL, CTF1, CTH, CTLA4, CTNNA1, CTNNA2, CTNNA3, CTNNAL1, CTNNB1, CTNNBIP1, CTNNBL1, CTNND1, CTNND2, CTNS, CTPS1, CTSA, CTSB, CTSC, CTSD, CTSE, CTSF, CTSG, CTSH, CTSK, CTSL,
CTSO, CTSS, CTSV, CTSW, CTSZ, CTTN, CTTNBP2NL, CTU2, CUBN, CUL1, CUL2, CUL3, CUL4A, CUL4B, CUL5, CUL9, CUTA, CUX1, CUX2, CWC27, CX3CL1, CX3CR1, CXADR, CXCL1, CXCL10,
CXCL11, CXCL12, CXCL13, CXCL14, CXCL16, CXCL2, CXCL3, CXCL5, CXCL6, CXCL8, CXCL9, CXCR1, CXCR4, CXCR5, CXXC1, CXXC4, CXXC5, CYB561, CYB5A, CYB5B, CYB5R3, CYB5R4, CYBA, CYC1, CYCS,
CYFIP1, CYFIP2, CYGB, CYLC2, CYLD, CYP11A1, CYP11B1, CYP11B2, CYP17A1, CYP19A1, CYP1A1, CYP1A2, CYP1B1, CYP21A2, CYP24A1, CYP26A1, CYP26B1, CYP27A1, CYP27B1, CYP2A13, CYP2A6, CYP2B6, CYP2C18, CYP2C19, CYP2C8,
CYP2C9, CYP2D6, CYP2E1, CYP2F1, CYP2S1, CYP39A1, CYP3A4, CYP3A43, CYP3A7, CYP46A1, CYP4A11, CYP4B1, CYP4F11, CYP4F8, CYP4Z1, CYP51A1, CYP7A1, CYP7B1, CYP8B1, CYSLTR1, CYSLTR2, CYTH1, CYTH2, CYTH3, DEPP1,
DGLUCY, DMAC2L, DNAI7, EMSY, EOLA1, ERG28, FAAP24, FAM194C, FMC1-LUC7L2, GATD3, GCNA, GET3, GOLM2, GPAT3, GRK2, GRK3, HPF1, IFT38, INTS11, KAT14, KNL1, KYAT1, LMTK1, MCUB, MIA2,
MPIG6B, MRNIP, NAXE, ODAD2, RTRAF, SHFL, SLC19A4P, SLF1, SPATA31H1, SPMIP6, SPOUT1, STUM, TLE5, TOP6BL, TRAPPC14, TWNK, UTP4, VSIR, WDCP

Link: http://locate.imb.uq.edu.au/searchpages/HumanGO:0005575.shtml
